type iv secretion system complex
Homo sapiens, Harmonizome dataset COMPARTMENTS Text-mining Protein Localization Evidence Scores

A complex of proteins related to those involved in bacterial DNA conjugative transfer, that permits the transfer of DNA or proteins into the extracellular milieu or directly into host cells. In general the type IV complex forms a multisubunit cell-envelope-spanning structure composed of a secretion channel and often a pilus or other surface filament or protein(s). (Gene Ontology, GO_0043684)

Set type: cellular component
Association: protein-cellular component associations from automated text-mining of biomedical literature
Measurement: association by text-mining

Genes (71):
TSPAN14, NSG2, MAP3K3, PRRC2A, CXCL8, RHO, MOBP, PMAIP1, NOD1, EMP3, TARP, VBP1, NLRC4, PSMA7, TLN2, HTRA1, RABAC1, C1QBP, TLR5, DVL3, VRK1, ATN1, SLC45A2, MET, PTPRA,
TXNL1, RAN, ALLC, NOD2, VPS29, VIPR1, IMPA1, LPIN1, CD248, HCFC1, CARD17P, IL32, DVL2, DNAH8, TLN1, ESCO2, IFNAR2, CS, IL12B, RAC3, RAC1, BIN1, MANBA, TXNDC9, SRC,
RANBP1, IRAK1, CD74, LRP6, SCN10A, DVL1, CFL1, NME3, CPEB1, EXO1, NME4, PPP1R14A, CDIPT, MGAM, CDC42, TLR2, IFNG, HSPD1, CD4, ADAM17, CDC25C
